Disease: primary coenzyme Q10 deficiency 1
Species: Homo sapiens
Database: Alliance of Genome Resources disease annotations
Description: A primary coenzyme Q10 deficiency that has material basis in an autosomal recessive mutation of the COQ2 gene on chromosome 4q21.22-q21.23.
Identifier: DOID:0070238
Synonyms: coenzyme Q deficiency 1; COQ10D1; CoQ deficiency 1; primary CoQ10 deficiency 1; ubiquinone deficiency 1
Parent terms: is a coenzyme Q10 deficiency disease
Evidence codes: IAGP association of genotype and phenotype; IEA electronic annotation

Associated genes (1):
- COQ2 (coenzyme Q2, polyprenyltransferase): implicated via orthology, IEA based on COQ2 (Sce), Coq2 (Dme) | implicated, IAGP
